Organism: Homo sapiens
Source: Probes & Drugs

Targets (9):
- CYP3A4 (cytochrome P450 family 3 subfamily A member 4): biochemical pActivity 4.5
- HTR3A (5-hydroxytryptamine receptor 3A): biochemical pActivity 9.56
- TSHR (thyroid stimulating hormone receptor): biochemical pActivity 5.0
- LEF: biochemical pActivity 4.9
- ALDH1A1 (aldehyde dehydrogenase 1 family member A1): biochemical pActivity 4.45
- CYP2C19 (cytochrome P450 family 2 subfamily C member 19): biochemical pActivity 6.0
- HTR4 (5-hydroxytryptamine receptor 4): biochemical pActivity 7.62
- CYP1A2 (cytochrome P450 family 1 subfamily A member 2): biochemical pActivity 4.4
- CYP2C9 (cytochrome P450 family 2 subfamily C member 9): biochemical pActivity 6.4

Compound: RS 16566 dihydrochloride
